# MP_ABNORMAL_METATARSAL_BONE_MORPHOLOGY

Organism: Mus musculus
Source: MSigDB 2026.2.Mm, Mammalian Phenotype Ontology

any structural anomaly in the five bones of the hindpaws/feet that articulate proximally with the cuneiform and cuboid bones of the tarsus and distally with the phalanges

Members (36):
Acvr1, Alkbh1, Bmpr1b, Cbfb, Ccp110, Chsy1, Cxxc5, Dlx5, Dlx6, Fgf18, Fgr, Fmn1, Foxc1, Gas1, Gdf5, Gli3, Hoxa13, Hoxd12, Hoxd13, Lnpk, Lrp4, Mmp9, Npr3, Pth, Rpl38,
Rspo2, Scube3, Sfrp2, Slc10a7, Smoc1, Sp3, Tbx15, Tmem53, Zbtb16, Zeb1, Zic2

Exact source: MP:0003072
